Organism: Homo sapiens
Source: CellMarker 2.0
Tissue: Bone
Condition: Undifferentiated pleomorphic sarcoma

Marker genes (1):
- FGF23 (fibroblast growth factor 23): experiment (PMID 30281149)

Cell type: Cancer cell, Bone, Undifferentiated pleomorphic sarcoma
Cell Ontology: CL:0001064
Papers: Genomic and transcriptomic characterisation of undifferentiated pleomorphic sarcoma of bone. The Journal of pathology 2019 (PMID 30281149)
